Organism: Homo sapiens
Source: ChEA3 tissue library, endocrine glands
Content: genes co-expressed with the factor in samples of this tissue

Co-expressed genes (300):
ZNF17, ZFP3, CTC-287O8.1, BRD7P4, LL0XNC01-221F2.2, UBE2FP3, RP11-177C12.4, RPL4P6, RP11-775J23.2, SUDS3P1, CTD-2384B9.1, MSTN, KLHL25, RP11-325E14.5, RP11-829H16.5, C1QBPP2, PIK3R4, CT55, RP11-357G3.1, HCG9P5, HMGB1P41, RP11-296E7.1, CYP2D8P, RP11-118D22.3, MTMR3,
AC096582.9, SNRPCP3, AC068134.10, RPL6P7, NEFL, RP11-615J4.4, HSPA8P3, PTP4A1P6, RP11-2C24.5, SPINK6, OR13C8, PRSS42P, ZNF587P1, RP11-438P9.1, RP11-677M14.5, KRT8P31, FGF20, RP11-767L7.1, RP11-613M5.1, HIGD1AP18, RP11-526I8.2, CTC-398G3.1, TEX36, RP11-429A20.2, SMIM17,
RPL10L, ZNF725P, RP11-572M11.2, RP11-46P12.1, RP11-708L7.7, BTF3P11, GS1-531I17.3, HAUS1P1, FAM32BP, RP1-288M22.1, GNPATP, AC016700.4, RP11-316E14.2, TRIM51, U82695.5, TSPYL4, RP11-266E8.2, RPL23AP83, RPL37P10, OR7E23P, AC055876.1, HMGB1P9, RP11-524L6.2, CCT7P2, AP000436.4,
RP11-472I20.6, RP11-692C23.1, RP4-800G7.1, RP11-114H24.4, SOS2, ZNF592, RAVER2, FOXN1, RP11-874G11.1, RP11-386I14.3, RP1-309K20.6, EIF3KP2, PGAM1P4, ZIK1, CBX3P9, TM6SF2, ADAMTS7P1, RNF5P1, RPL7AP38, RP11-244F12.1, RP11-666O2.4, CSTF2T, HMGB3P6, AC079809.2, SHLD3,
PHB1P3, PCBP2P3, RP5-1061H20.3, ZNF586, RP11-566K19.5, LL0XNC01-16G2.1, SIRT4, AL008723.1, YIPF7, RP5-1021I20.4, YWHAZP4, BLCAP, CLK2P1, NDUFA5P2, DUS4L, RP11-676M6.1, RP11-745I13.1, EEF1B2P4, KLK14, STIMATE, LA16C-60G3.8, RP11-108K14.8, RP1-101G11.2, RPSAP76, ARK2N,
RP11-192C21.1, RP5-1106E3.1, AC105052.1, MS4A5, UBA52P7, NFYA, HIVEP2, AC104304.4, ZNF649, RNF31, POLR3E, RHOXF1P1, ZNF502, AC078899.3, XXBAC-B33L19.15, NOP9, RNF32, CHD8, RPL31P15, ZNHIT2, IKBKGP1, MID2, RPL12P32, LMTK2, EXOC8,
BRD7P1, SLC25A1P1, RP11-178C3.1, PWWP2A, RPL9P30, ZSCAN26, PLEKHF1, CCDC134, ZNF398, SUB1P1, RP1-159M24.1, PEX12, TRRAP, FDPSP1, PRMT1P1, SERP2, ZNF346, ANKIB1, RP11-1259L22.2, AC073465.3, VDAC1P1, GAPDHP20, DPPA2, SYNJ1, RPL23AP69,
TSPAN8, WWP2, HNRNPCP2, EDEM2, LDHBP2, PURB, PSEN1, APOM, CDK14, RPL7AP65, MFAP3, TMX2P1, TXNL4B, ANKMY1, RP11-22C11.1, TIFA, PPP1R3C, PRR22, GOLPH3, AC007389.1, SPAG9, HMGN2P40, RPL7P5, ZNF644, LARP1B,
ZNF136, HSPE1P5, RBM12, RP11-696L21.2, FAM181B, CORT, FAM199X, ZNF132, SLK, ZBTB33, FOXJ3, RP1-127B20.4, RPS6KA3, AP000343.1, PIWIL4, SCAF8, LRRC37A17P, RPN1, CPD, EIF4H, POLA1, HBP1, CNNM4, RP11-360O19.5, RP11-173E2.1,
PALS1, RFPL1, TAFA4, SPIRE1, LUZP1, ERICH6, KLK13, SLC39A14, ARHGAP5, CDKL2, ANAPC2, MRRFP1, CBX3P1, AREL1, LRP6, LYPLA2P1, TIPARP, RP11-119F7.3, CICP14, OTUD7A, ZNF740, RP11-524O24.2, RERGL, ATXN1L, GPD2,
COG5, KMT5A, SLC9A6, DCAF1, PSMA2P3, ARRDC3, BSDC1, ENPP7P8, AC133965.1, NPM1P9, NR3C1, ENO4, USP24, ZNF460, KHDRBS3, NOTCH2, FMC1-LUC7L2, DYRK1A, RP11-549L6.2, TCF20, SCMH1, AC091633.2, FHIP1A, AC068533.7, BRAP,
UHRF2, ZNF146, TMEM248, PDCL3P6, VEZF1, PPP2R2B, RYK, YTHDF2, RP11-386G11.11, SLC35G2, RP11-42D20.1, NDUFB4P2, ZNF805, SMURF1, SLC41A2, LAGE3, ERHP1, ZFP28, TRIM37, RP11-325L12.3, POLR2J2, RLIM, ZNF184, KLHDC10, RBM44

Transcription factor: ZNF304 (zinc finger protein 304)
